Gene set: positive regulation of alcohol biosynthetic process
Species: Homo sapiens
Database: Harmonizome dataset GO Biological Process Annotations 2023
Description: Any process that activates or increases the frequency, rate or extent of alcohol biosynthetic process. (Gene Ontology, GO_1902932)
Link: http://amigo.geneontology.org/amigo/term/GO_1902932
Set type: biological process
Association: gene-biological process associations from curated gene annotations
Measurement: association by literature curation

Genes (13):
CD244, FGF1, PTH1R, SREBF2, WNT4, AVPR1B, BMP6, SREBF1, PTH, PRKAA1, SH2D2A, SNCA, ABCG1
